Mnx1 (motor neuron and pancreas homeobox 1)
Mus musculus, ChIP-Atlas target genes

Method: ChIP-seq peaks within 1 kb of the transcription start site, averaged over public experiments; at most 1,000 genes are listed

Genes ranked by mean peak score (160):
Sspn, Asmt, Oasl1, Rnase4, Ang, Rps29, Ilf2, Ctnna3, Fbxo31, H4c8, Fanci, Mynn, Agbl5, Mnx1, Acp6, H2bc6, Polr3e, Ppp6r3, Trim29, Knl1, Tas2r134, Sacm1l, H3c11, Vmn2r4, H3c6,
Crebzf, H4f16, Tpcn2, Etv3l, H4c1, H3c7, H2bc9, H3c4, Tmem267, Trib3, Stk38l, Cxcl5, Exosc2, BC107364, Zfp408, H3c2, Vps4a, Hexim2, Wbp4, Tlr3, Lilrb4b, Elf1, H3c15, H3c14, Speer4f2,
Speer4f1, Got2, Gnl2, Ndufs7, Ankrd66, Slc18a3, Gpr141, Proca1, Stk3, Cog8, Cmas, H3c3, H3c13, H2bc18, Zfp27, Srebf1, Pgk1, Pak3, H2bc8, H2ac8, Zfp809, H3c1, Adam5, Larp4, H2bc24,
H2bc23, H2ac24, H2ac23, Ddx56, H2bc13, H2ac13, Spata31e2, Sfi1, Eif4ebp2, Zfp207, Dhrs3, Rufy3, Noc2l, Ifna6, Dffb, Kmt2a, Celf6, Tcea1, Ripk2, Qsox2, Oser1, Frmd5, Tubg1, Retreg3, Tdpoz3,
Ppp4r4, Gm51425, Heatr5b, H2bc15, H2bc12, H2ac15, H2ac12, Gpatch11, Mettl8, Dcaf17, Anapc15, Adnp, Ube2i, Ppm1b, H2bc22, H2ac22, Gpn3, Fam216a, Krt222, Sntb2, Prdm4, Kank3, Smarca5, Mgat4a, Anxa5,
1810062G17Rik, Ist1, Vamp4, Usp38, Zfp473, Zfhx4, Zfand2a, Vrk3, Apmap, Shmt1, Raly, Git2, Hoxa5, Gpr19, Eif2s3y, Ptprf, Hnrnpd, H2bc4, H2ac6, Yars1, S100pbp, Gm38396, Elobl, Nup133, Ctnna2,
Actr3, Gabpb2, Cltc, Aftph, Nipsnap2, Hip1, Dynlt2a2, Dynlt2a3, Ermardl2, Gm20346
